# TRAPPII protein complex (GO:1990071)

Organism: Saccharomyces cerevisiae
Source: YeastEnrichr library GO Cellular Component 2018
Set type: genes annotated to a Gene Ontology cellular component

Genes (10):
- BET3 (TRAPP complex core subunit BET3)
- BET5 (TRAPP subunit BET5)
- TCA17 (Tca17p)
- TRS120 (TRAPPII-specific subunit TRS120)
- TRS130 (transport protein particle complex II subunit TRS130)
- TRS20 (TRAPP subunit TRS20)
- TRS23 (TRAPP subunit TRS23)
- TRS31 (TRAPP subunit TRS31)
- TRS33 (Trs33p)
- TRS65 (Trs65p)
